# histidine transport

Organism: Gallus gallus
Source: Gene Ontology annotations
Aspect: biological process
Evidence codes: IBA biological aspect of ancestor

The directed movement of histidine, 2-amino-3-(1H-imidazol-4-yl)propanoic acid, into, out of or within a cell, or between cells, by means of some agent such as a transporter or pore.

Genes annotated directly (1):
- SLC15A4 (solute carrier family 15 member 4): involved in, IBA

Identifier: GO:0015817
Parent terms: is a basic amino acid transport
